Set: seven
Species: Homo sapiens
Database: Harmonizome dataset GeneRIF Biological Term Annotations
Set type: biological term
Association: gene-biological term associations from literature-supported statements describing functions of genes
Measurement: association by literature curation

Genes (397):
ABCA4, ABCB6, ABCC2, ABCC8, ABCD1, ABCG2, ACADM, ACKR1, ACTC1, ADAM33, ADGRV1, ADH4, ADRB2, AGT, AK2, ALAS2, ALDH3A2, ALDH7A1, ALDOB, ALG1, AMELY, ANG, ANOS1, APC, APP,
ARFGEF1, ARRDC4, ARSB, ATG16L1, ATL1, ATM, ATP1A2, ATP2A2, ATP2C1, B2M, BAD, BAX, BBC3, BCL2L1, BRAF, BRCA1, BRCA2, C4BPA, C4BPB, C5, CA10, CACNA1A, CALB2, CAMK2A, CASR,
CAV1, CAVIN3, CBS, CCND1, CCND3, CCR2, CD209, CD58, CD81, CDC73, CDH1, CDK2AP1, CDKAL1, CDKL5, CDKN2A, CFH, CFTR, CHRNE, CHST6, CIB1, CLCNKB, CLSPN, CNBP, COL4A4, CPT1A,
CRB1, CRH, CRP, CRPPA, CTNNAL1, CTNNB1, CXCL12, CYP17A1, CYP1A2, CYP21A2, CYP27B1, CYP2A6, CYP2C9, CYP4V2, DBH, DCBLD2, DGKH, DHCR7, DICER1, DLG4, DMD, DMPK, DRD2, DRD3, DRD5,
DSC2, DSG2, DSP, ECM1, EGLN1, ELN, EPO, ERBB2, ERCC1, ESR1, ESR2, EXO1, EXT1, EXT2, F10, F11, F12, F7, F8, FADS1, FADS2, FERMT1, FGB, FGF2, FGF23,
FGFR1, FGFR2, FLT1, FLT4, FN1, FOXC2, FOXG1, FOXL2, FTO, FUT1, FUT2, FZD4, GABRE, GATA4, GBA1, GCGR, GCK, GH1, GLRA1, GLS, GNE, GPX1, GRIN2A, GRIN3A, GSTP1,
H19, HABP2, HBB, HBD, HESX1, HEXB, HFE, HLA-G, HMBS, HNF1A, HNF4A, HOGA1, HPS1, HPS4, HPS5, HSP90AB1, HSPD1, HTR1B, HTR2A, HTT, ICAM4, IGF1R, IGF2BP2, IGK, IKBKB,
IKBKG, IL1R1, IL7, INF2, INS, IRF6, ISL1, ITGA2B, ITGAV, ITGB4, JAK2, JUP, KCNH2, KCNQ1, KEAP1, KIAA0319, KIF21A, KMT2A, KMT2D, KPNA2, KRAS, L2HGDH, LACRT, LAMA1, LDLR,
LEP, LGI1, LGI4, LHB, LPA, LRP5, LRP8, LRRK2, LTA, MAP2K2, MATN3, MBTPS1, MC4R, MCAM, MECP2, MEF2A, MEN1, MICA, MIR106A, MIR150, MIR17, MIR20A, MIR34A, MITF, MLH3,
MMP1, MPV17, MPZ, MS4A1, MSH2, MT-TK, MTAP, MTHFR, MTOR, MUC1, MUC16, MUTYH, MYC, MYCN, MYH7, MYH9, MYO15A, MYO5B, NDOR1, NEGR1, NF1, NFE2L2, NHERF1, NKX2-1, NOS1,
NPM1, NPY2R, NQO1, NR1I2, NR3C1, NRG1, NSD1, NT5C2, NYX, OCRL, OFD1, OTC, P2RX7, PAH, PALB2, PALS1, PAPPA2, PAX2, PAX3, PCDH15, PGR, PHEX, PHF6, PIK3CA, PIK3CD,
PITX2, PKN2, PKP2, PLA2G7, PML, PMS2, PNP, PNPLA3, POLG, POLH, POMC, PON1, PON3, POU1F1, PRF1, PRKN, PRNP, PROC, PROP1, PROS1, PTCH1, PTEN, PTGS2, RAB3GAP1, RASSF1,
RB1, RET, RHOA, RICTOR, RUNX1, RUNX1T1, RYR1, RYR2, S100A8, SACS, SALL4, SCARB2, SCN1A, SEPTIN9, SERPINB7, SERPINC1, SH2B1, SHH, SIAH1, SIX3, SLA2, SLC10A2, SLC12A3, SLC16A1, SLC22A1,
SLC22A2, SLC24A5, SLC25A13, SLC26A1, SLC26A2, SLC26A4, SLC45A2, SLC47A1, SLC4A11, SLC6A3, SLC6A4, SMPD1, SOD1, SOD3, SOX10, SOX2, SPAST, SPINK1, SRD5A2, STAB1, STAB2, STK11, SYK, TACSTD2, TBX22,
TCF7L2, TGM2, THEM4, THRB, TLR2, TLR4, TLR9, TLX1, TMEM18, TMLHE, TNF, TNFRSF11B, TNNI3, TOP2A, TP53, TP63, TPP1, TRAPPC2, TRPC2, TRPM3, TSHR, TYMS, UGT1A1, UGT1A10, UGT1A7,
UGT1A8, UGT1A9, UGT2B7, UNC13D, USH2A, USP25, VDAC1, VEGFA, VHL, VKORC1, VWF, WDR62, WFS1, WT1, WWTR1, XIAP, XPC, XRCC5, ZFP36, ZFP57, ZNF420, ZNF699
